Compounds and their targets, Probes & Drugs
Organism: Homo sapiens
Each line gives the genes, then the name.

MCHR1 (cellular pActivity 7.11) -> PMID25522065-Compound-51
MCHR1 (cellular pActivity 7.3) -> PMID25522065-Compound-31
MCHR1 (cellular pActivity 7.3) -> PD243467
MCHR1 (cellular pActivity 7.32) -> PMID25522065-Compound-50
MCHR1 (cellular pActivity 7.44) -> PD183204
MCHR1 (cellular pActivity 7.52) -> PD243328
MCHR1 (cellular pActivity 7.59) -> PD129219
MCHR1 (cellular pActivity 7.6) -> PD128542
MCHR1 (cellular pActivity 7.7) -> SB 568849
MCHR1 (cellular pActivity 7.7) -> PMID25522065-Compound-29
MCHR1 (cellular pActivity 7.78) -> PMID25522065-Compound-49
MCHR1 (cellular pActivity 7.8); HRH3 (cellular pActivity 7.97) -> GNF-PF-1550
MCHR1 (cellular pActivity 7.92) -> PD242993
MCHR1 (cellular pActivity 7.96) -> ALB-127158(a)
MCHR1 (cellular pActivity 8.15) -> PMID25522065-Compound-9
MCHR1 (cellular pActivity 8.8) -> GSK-844582B
MCHR2 (agonist; biochemical pActivity 8.7); MCHR1 (agonist; biochemical pActivity 10.1) -> melanin-concentrating hormone
MCHR2 (antagonist; biochemical pActivity 5.85); MCHR1 (antagonist; biochemical pActivity 7.85) -> ATC0065
MCHR2 (antagonist; biochemical pActivity 9.0) -> PMID22123324C38
MCHR2 (biochemical pActivity 8.82) -> MCH (human, mouse, rat)
MCHR2 (cellular pActivity 5.34); MCHR1 (cellular pActivity 7.95) -> PD189208
MCL1 (biochemical pActivity 10.56); CYP3A4 (biochemical pActivity 5.75) -> MIK665
MCL1 (biochemical pActivity 4.23); RXFP1 (biochemical pActivity 4.85); BCKDK (biochemical pActivity 5.96; cellular pActivity 5.41) -> BT2
MCL1 (biochemical pActivity 4.78) -> PD087961
MCL1 (biochemical pActivity 4.81); COLH (biochemical pActivity 7.62) -> SCOPARONE
MCL1 (biochemical pActivity 4.88) -> PD086848
MCL1 (biochemical pActivity 4.91) -> PD098319
MCL1 (biochemical pActivity 5.18); HKDC1 (biochemical pActivity 5.32) -> PD218922
MCL1 (biochemical pActivity 5.2) -> PD166510
MCL1 (biochemical pActivity 5.28); MAPT (biochemical pActivity 4.6) -> WAY-624969
MCL1 (biochemical pActivity 5.33); BID (biochemical pActivity 5.33) -> MIM1
MCL1 (biochemical pActivity 5.45); MAPT (biochemical pActivity 5.12) -> PD227241
MCL1 (biochemical pActivity 5.5); BCL2L1 (biochemical pActivity 5.2); BCL2 (biochemical pActivity 5.36) -> PD147550
MCL1 (biochemical pActivity 5.57) -> PD148100
MCL1 (biochemical pActivity 5.64); BCL2 (biochemical pActivity 5.77) -> XANTHOPURPURIN
MCL1 (biochemical pActivity 5.77); BCL2 (biochemical pActivity 6.14) -> PD146392
MCL1 (biochemical pActivity 5.96) -> PD085783
MCL1 (biochemical pActivity 6.4); BCL2 (biochemical pActivity 6.47) -> PD147177
MCL1 (biochemical pActivity 6.47); BCL2 (biochemical pActivity 5.57); ALB (biochemical pActivity 6.4) -> PD119422
MCL1 (biochemical pActivity 6.79); BCL2A1 (covalent; biochemical pActivity 7.01) -> PD170159
